Kinase: EPHA4 (EPH receptor A4)
Species: Homo sapiens
Database: KEA3, BioGRID 2021 library
Content: binding partners from BioGRID

Interacting proteins (51):
NGEF, IKBKG, RYK, TBC1D22A, UMPS, SLC1A1, HLA-DPA1, KLRG2, CYP1A2, EFNB3, GPN3, ARHGEF15, FZR1, FYN, ESR2, IARS2, FGFR1, GNAZ, GBP5, TUBB, FGFR3, TGOLN2, ANAPC2, MMP26, HSP90AA1,
RFC4, CPA5, TSPAN3, RIPK3, CEACAM21, VHL, OS9, SIRAL1, HDAC10, RSPH14, FRS2, TNS3, EFNA1, HRAS, FGFR2, ERBB2, EPHA7, KRAS, BET1, GNAT2, FABP1, ARMC6, EGFR, SRC, TUBB2B,
FGFR4
